GO0045651 positive regulation of macrophage differentiation
Mus musculus, miEAA, miRWalk GO mature

microRNAs (7):
- mmu-miR-17-5p
- mmu-miR-181a-5p
- mmu-miR-206-3p
- mmu-miR-301b-3p
- mmu-miR-335-5p
- mmu-miR-340-5p
- mmu-miR-362-5p
